Organism: Homo sapiens
Source: Harmonizome dataset Pathway Commons Protein-Protein Interactions
Set type: interacting protein
Association: protein-protein associations from low-throughput or high-throughput protein-protein interaction data
Measurement: association by data aggregation

Genes (8):
FLNA, KCNA1, KCND2, KCNIP2, KCNQ1, OBSL1, PRKCA, TSNAX

Set: KCNE4
potassium channel, voltage gated subfamily E regulatory beta subunit 4. Voltage-gated potassium (Kv) channels represent the most complex class of voltage-gated ion channels from both functional and structural standpoints. Their diverse functions include regulating neurotransmitter release, heart rate, insulin secretion, neuronal excitability, epithelial electrolyte transport, smooth muscle contraction, and cell volume. This gene encodes a member of the potassium channel, voltage-gated, isk-related subfamily. This member is a type I membrane protein, and a beta subunit that assembles with a potassium channel alpha-subunit to modulate the gating kinetics and enhance stability of the multimeric complex. This gene is prominently expressed in the embryo and in adult uterus. [provided by RefSeq, Jul 2008] (NCBI Entrez Gene Database, 23704)
Link: http://www.ncbi.nlm.nih.gov/gene/23704
